Relations of Homo sapiens SESTD1 in curated interaction databases, through Pathway Commons

SESTD1 interacts with AIFM2 (BioGRID) [PMID 33961781]; ARL11 (IntAct/BioGRID) [PMID 28514442, 33961781]; CBX8 (IntAct/BioGRID) [PMID 32296183]; DACT1 (BioGRID) [PMID 33961781]; DACT3 (IntAct/BioGRID) [PMID 32296183, 33961781]; DECR2 (IntAct/BioGRID) [PMID 26186194, 28514442]; DISC1 (IntAct) [PMID 31413325]; DNALI1 (IntAct/BioGRID) [PMID 27173435]; FAM9C (BioGRID) [PMID 33961781]; GPS2 (IntAct/BioGRID) [PMID 25416956, 31515488, 32296183]; GSN (IntAct/BioGRID) [PMID 27173435]; HSF4 (IntAct/BioGRID) [PMID 25036637, 32296183, 33961781]; IQCB1 (IntAct/BioGRID) [PMID 32296183]; IRAK2 (IntAct/BioGRID) [PMID 21903422, 28514442, 33961781]; KCNE3 (BioGRID) [PMID 33961781]; LZTS2 (IntAct/BioGRID) [PMID 26186194, 28514442, 33961781]; MAPT (IntAct) [PMID 35063084]; MEAF6 (IntAct/BioGRID) [PMID 28514442, 33961781]; NRIP1 (IntAct) [PMID 35914814]; P4HA3 (IntAct/BioGRID) [PMID 28514442, 33961781]; PFN2 (IntAct/BioGRID) [PMID 27173435]; RABGEF1 (IntAct/BioGRID) [PMID 32296183]; S100P (BioGRID) [PMID 33961781]; SSX2 (IntAct/BioGRID) [PMID 28514442]; SSX2B (IntAct/BioGRID) [PMID 28514442].
SESTD1 interacts with STMN1 (IntAct/BioGRID) [PMID 25416956]; STMN2 (IntAct/BioGRID) [PMID 32296183]; STXBP1 (IntAct) [PMID 31413325]; TEAD4 (IntAct/BioGRID) [PMID 32296183]; VTI1B (IntAct/BioGRID) [PMID 26186194, 28514442, 33961781]; YWHAE (BioGRID) [PMID 35271311]; YWHAZ (BioGRID) [PMID 35271311]; ZNF669 (IntAct/BioGRID) [PMID 28514442, 33961781]; ZNF830 (IntAct/BioGRID) [PMID 32296183]; ZRANB1 (BioGRID) [PMID 33853758, 35944360].